Organism: Rattus norvegicus
Source: Gene Ontology annotations
Aspect: biological process
Evidence codes: IEA electronic annotation; ISO sequence orthology; ISS sequence or structural similarity

Genes annotated directly (2):
- Lat (linker for activation of T cells): involved in, ISO
- Naxe (NAD(P)HX epimerase): involved in, ISS; IEA; ISO

Further genes annotated to more specific terms (2):
- Dock2 (dedicator of cytokinesis 2)
- Ptprc (protein tyrosine phosphatase, receptor type, C)

GO term: membrane raft distribution
The process that establishes the spatial arrangement of membrane rafts within a cellular membrane.
Identifier: GO:0031580
Synonyms: lipid raft distribution
Parent terms: is a membrane raft organization; is a membrane raft localization
Child terms with annotated genes: membrane raft polarization (1); plasma membrane raft distribution (1)
